MP_ABNORMAL_TELOMERE_LENGTH
Mus musculus, MSigDB 2026.2.Mm, Mammalian Phenotype Ontology

abnormal length of the terminal repetitive DNA section of a chromosome that is involved in chromosomal replication and senescence and protects the end of the chromosome from deterioration; normal length is a few hundred base pairs

Exact source: MP:0003155

Members (15):
Ten1, Pot1a, Dna2, Pold3, Ctc1, Neil2, Trp53, Terc, Pif1, Fancc, Dot1l, Tert, Dkc1, Tinf2, Pinx1
